Organism: Homo sapiens
Source: Alliance of Genome Resources disease annotations
Evidence codes: IAGP association of genotype and phenotype

Associated genes (1):
- SNF8 (SNF8 subunit of ESCRT-II): implicated, IAGP

Disease: developmental and epileptic encephalopathy 115
A developmental and epileptic encephalopathy that is characterized by severe developmental delay and epileptic encephalopathy, massive reduction of white matter, hypo-/aplasia of the corpus callosum, neurodevelopmental arrest, and early death and that has material basis in homozygous or compound heterozygous mutation in the SNF8 gene on chromosome 17q21.
Identifier: DOID:0051087
Synonyms: DEE115
Parent terms: is a autosomal recessive disease; is a developmental and epileptic encephalopathy
